# Camurati-Engelmann disease 1

Organism: Danio rerio
Source: Alliance of Genome Resources disease annotations
Evidence codes: IEA electronic annotation

An osteosclerosis characterized by the cortical thickening of the diaphyses of the long bones that has material basis in domain-specific heterozygous mutations in the transforming growth factor-beta-1 gene (TGFB1) on chromosome 19q13.

Associated genes (2):
- tgfb1a (transforming growth factor, beta 1a): implicated via orthology, IEA based on TGFB1 (Hsa)
- tgfb1b (transforming growth factor, beta 1b): implicated via orthology, IEA based on TGFB1 (Hsa)

Identifier: DOID:0061229
Synonyms: CAEND1
Parent terms: is a autosomal dominant disease; is a Camurati-Engelmann disease
